Set: PMC6547541-13059 2019 1713 MOESM2 ESM.xlsx-Clo DN-Unnamed 48
Species: Homo sapiens
Database: Enrichr library Rummagene signatures
Study: PMC6547541
Set type: gene sets mined from supplementary tables of open-access papers
Resource: https://rummagene.com/

Labelled down (32):
ORC1, ZNF362, TP53INP1, SULT1A2, SNRPA, SARS2, PTPA, TRIM62, POLR2A, TAF8, TRIM8, TMEM201, RNPEPL1, UTP14C, TOMM40L, PPRC1, SYVN1, PIGO, SLC25A16, MBD6, SULT1A3, UBXN8, TMEM223, UTP14A, SAMHD1,
TCERG1, STOX1, SULT1A1, RNF144A, ZFHX3, SYMPK, SULT1A4
